Organism: Schizosaccharomyces pombe
Source: Gene Ontology annotations
Aspect: molecular function
Evidence codes: IBA biological aspect of ancestor; IDA direct assay; IEA electronic annotation; ISS sequence or structural similarity

Genes annotated directly (3):
- SPOM_SPAC3C7.13C: enables, IEA; ISS
- zwf1: enables, IDA PMID:10099785; IEA; ISS; IBA
- gcd1: enables, IEA; ISS

GO term: glucose-6-phosphate dehydrogenase activity
Catalysis of the reaction: D-glucose 6-phosphate + NADP+ = D-glucono-1,5-lactone 6-phosphate + NADPH + H+.
Identifier: GO:0004345
Synonyms: 6-phosphoglucose dehydrogenase activity; D-glucose 6-phosphate dehydrogenase activity; G6PDH; glucose 6-phosphate dehydrogenase (NADP) activity; glucose-6-phosphate 1-dehydrogenase activity; NADP-dependent glucose 6-phosphate dehydrogenase activity
Parent terms: is a oxidoreductase activity, acting on the CH-OH group of donors, NAD or NADP as acceptor
